Phenotype: sensitive to chlorpromazine
Species: Schizosaccharomyces pombe
Database: PomBase single-locus phenotype annotations
Description: A phenotype observed in the vegetative growth phase of the life cycle in which cells show increased sensitivity to chlorpromazine. Cells stop growing (and may die) at a concentration of chlorpromazine that allows wild type cells to grow.
Identifier: FYPO:0001823
Synonyms: hypersensitive to chlorpromazine; sensitive to chlorpromazine during vegetative growth
Parent terms: is a increased sensitivity to chemical during vegetative growth

Genes whose perturbation gives this phenotype (5):
- act1 (actin): cps8-188 (amino_acid_mutation, Not assayed or wild type, cell growth assay) PMID:1524835
- bgs1 (primary septum and spore wall linear 1,3-beta-glucan synthase catalytic subunit Bgs1): cps1-12 (unknown, Not assayed or wild type, cell growth assay) PMID:1524835
- cps3 (zinc finger protein Cps3): cps3-81 (unknown, Not assayed or wild type, cell growth assay) PMID:1524835
- mor2 (morphogenesis protein Mor2): mor2-282 (nucleotide_mutation, Not assayed or wild type, cell growth assay) PMID:1524835
- toe1 (protein toe1): toe1delta (deletion, cell growth assay) PMID:23695302
